Transcription factor: AT5G66940 (part 6 of 6)
Species: Arabidopsis thaliana
Database: AGRIS AtRegNet

DAP-seq targets, PMID 27203113, continued:
GMII, GN, GNA1, GNC, GOA, GolS1, GolS3, GolS4, GolS6, GONST1, GONST3, GONST4, GONST5, GORK, GOS12, GP ALPHA 1, GPAT1, GPAT3, GPAT4, GPAT5, GPAT6, GPDHp, GPK1, GPP1, GPT1,
GPX1, GPX2, GPX5, GPX8, GR-RBP1, GR-RBP3, GR1, GRF1, GRF11, GRF2, GRF3, GRF4, GRF5, GRF6, GRF8, GRF9, GRI, GRIK1, GRIK2, GRP-3, GRP16, GRP17, GRP2, GRP3S, GRP5,
GRP9, GRV2, GRX480, GRXC1, GRXS13, GS2, GSA2, GSH1, GSH2, GSL03, GSL04, GSL05, GSL09, GSL1, GSL11, GSL12, GSL8, GSNAP, GSO1, GSR2, GSTF10, GSTF11, GSTF7, GSTL1, GSTL2,
GSTL3, GSTT2, GSTU11, GSTU12, GSTU13, GSTU15, GSTU16, GSTU20, GSTU22, GSTU23, GSTU25, GSTU26, GSTU27, GSTU3, GSTU4, GSTU5, GSTU9, GSTZ2, GT-1, GT13, GT18, GT2, GT72B1, GTA2, GTB1,
GTC2, GTE6, GTE7, GTG2, GTL1, GTR1, GTR2, GulLO2, GulLO3, GulLO4, GulLO6, GulLO7, GUS1, GUS2, GUS3, GUT1, GXM3, GYRB2, H2AXA, HA1, HA11, HA2, HA3, HA5, HA6,
HA8, HA9, HAB1, HAB2, HAC2, HAC4, HAC5, HAE, HAF01, HAG2, HAI1, HAI2, HAI3, HAK5, HAM1, HAM2, HAM3, HAM4, HAOX1, HAP8, Haspin, HAT1, HAT14, HAT2, HAT22,
HAT3, HAT3.1, HAT9, HB-1, HB-12, HB-2, HB-3, HB-7, HB-8, HB1, HB16, HB17, HB18, HB2, HB20, HB21, HB22, HB23, HB24, HB25, HB27, HB30, HB31, HB32, HB33,
HB34, HB4, HB40, HB5, HB51, HB52, HB53, HB6, HBI1, HCA2, HCF101, HCF106, HCF109, HCF136, HCF164, HCF208, HCF243, HCHIB, HCS1, HCT, HD1, HD2C, HDA05, HDA15, HDA6,
HDA7, HDA9, HDG1, HDG10, HDG11, HDG12, HDG3, HDG4, HDG8, HDG9, HDK, HEB1, HEC2, HEI10, HEMA3, HEME2, HEMG2, HEN2, HERK1, HESO1, HEXO3, HGL1, HHP1, HHP3, HIK,
HINT 2, HIPL2, HIPP20, HIPP21, HIPP25, HIPP27, HIR2, HIS4, HISN6B, HIT3, HK1, HK2, HK5, HKL1, HKL3, HKT1, HL, HLL, HLS1, HMA2, HMA3, HMA4, HMA5, HMG1, HMG2,
HMGB3, HMGB5, HMGB6, HMGS, HMT-1, HMT3, HO2, HO4, HOL1, HOL3, HON5, Hop1, HOS1, HOS15, HP6, HPL1, HPT1, HR1, HRB1, Hrd1B, HRS1, HS1, HSC70-1, HSF1, HSF4,
HSFA2, HSFA6B, HSFA7A, HSFB2A, HSFB3, HSFB4, HSI2, HSL1, HSL2, HSP1, HSP17.6II, HSP60, HSP70, Hsp70-2, HSP81-3, Hsp81.4, HSP91, HSPRO2, HST, HTA11, HTA6, HTB2, HUA1, HUA2, HUB1,
HVA22A, HVA22C, HVA22D, HVA22E, HVA22F, HVA22G, HVA22H, HVA22J, HWI1, HWS, HXK1, HXK2, HXK3, HY5, HYD1, HYP1, HYR1, IAA1, IAA12, IAA13, IAA14, IAA15, IAA16, IAA18, IAA2,
IAA28, IAA29, IAA32, IAA9, IAGLU, IAMT1, IAR3, IAR4, IBR3, IBR5, IBS1, ICDH, ICE1, ICK1, ICK3, ICK5, ICK6, ICL, ICME-LIKE2, ICR1, ICS2, IDD1, IDD11, IDD12, IDD14,
IDD16, IDD2, IDD4, IDD5, IDD7, IDH-IV, IDH-VI, IDH2, IDL1, IDL3, IDL4, IDL5, IDN2, IGMT2, IGMT5, IIL1, IKU1, ILA, ILL1, ILL3, ILL6, ILP1, ILR1, ILR2, IMB1,
IMK2, IMPA-1, IMPA-4, IMPA-5, IMPA-6, IND, ING1, INH3, INT2, INT4, INV-E, IP5PI, IP5PII, iPGAM1, IPK1, IPK2a, IPK2BETA, IPS1, IPT1, IPT2, IPT5, IPT7, IQD1, IQD12, IQD13,
IQD14, iqd15, IQD16, IQD19, iqd2, iqd21, IQD22, IQD23, IQD24, IQD25, IQD26, IQD27, IQD28, IQD29, IQD3, IQD30, iqd32, iqd33, Iqd4, IQD5, IQD6, iqd9, IRE1A, IREG1, IRT1,
IRT3, IRX12, IRX14, IRX14-L, IRX15-L, IRX3, IRX9, IRX9-L, ISU1, ITN1, ITPK4, IWS1, J2, J3, J8, JAL23, JAL34, JAX1, JAZ10, JAZ11, JAZ5, JAZ7, JKD, JLO, JMJ18,
JMJD5, JMT, JOSL, JR1, JRG21, KAB1, KAC1, KAC2, KAN, KAN2, KAN3, KAS III, KAT1, KCO2, KCO3, KCO5, KCR1, KCS10, KCS12, KCS13, KCS19, KCS21, KCS3, KCS5, KCS8,
KCS9, KDTA, KEA1, KEA2, KICP-02, KIN10, KIN11, Kin3, KINESIN-13A, KING1, KIPK, KLCR2, KMS1, KMS2, KNAT2, KNAT3, KNAT4, KNAT5, KNAT6, KNAT7, KNATM, KNU, KOB1, KP1, KRP2,
KRP6, KT1, KT2, KTF1, KTI1, KUF1, KUOX1, KUP11, KUP3, KUP5, KUP6, KUP7, KUP9, La2, LAC1, LAC10, LAC12, LAC13, LAC16, LAC7, LAC8, LACS1, LACS3, LACS9, LAG1,
LAG13, LARP1c, LARP6a, LARP6c, LAS, LATE, LAX1, LAX3, LBA1, LBD1, LBD11, LBD15, LBD16, LBD18, LBD25, LBD27, LBD33, LBD38, LBD39, LBD4, LBD40, LBD42, LBD5, LBD7, LBD9,
LBO1, LCB1, LCBK1, LCR, LCR11, LCR12, LCR13, LCR15, LCR16, LCR17, LCR19, LCR2, LCR23, LCR24, LCR25, LCR27, LCR29, LCR3, LCR30, LCR31, LCR33, LCR34, LCR36, LCR37, LCR39,
LCR40, LCR41, LCR42, LCR43, LCR45, LCR46, LCR47, LCR48, LCR49, LCR5, LCR50, LCR54, LCR57, LCR6, LCR60, LCR62, LCR63, LCR66, LCR67, LCR68, LCR69, LCR7, LCR72, LCR82, LCR84,
LCR85, LCV3, LD, LDL3, LEC2, LECRKA4.2, LEJ2, LEP, LETM1, LEW1, LEW3, LFR, LFY, LGO, LGT8, LHCA2, LHCA3, LHCA4, LHCB2.1, LHCB2.2, LHCB2.3, LHCB4.3, LHT1, LHT2, LHT7,
LHW, LHY, LigB, LIL3:1, LINC1, LINC2, LINC3, LIP1, LIS, LNG1, LOG1, LOG2, LOG3, LOG4, LOG5, LOG6, LOG8, LOH2, LOJ, LOL1, LOL2, LON1, LON4, LOV1, LOX1,
LOX3, LOX4, LOX5, LOX6, LP1, LPA19, LPA2, LPAT3, LPAT5, LPLAT1, LPLAT2, LPP2, LPP3, LPP4, LPPbeta, LPPepsilon1, LPPepsilon2, LPR1, LPR2, LpxA, LpxB, LpxD2, LQY1, LRB1, LRE,
LrgB, LRL1, LRL2, LRP1, LRR XI-23, LRX3, LSD1, LSH1, LSH10, LSH2, LSH3, LSH5, LSH7, LSH9, LSM1B, LSM3A, LSP1, LSU2, LSU3, LSU4, LTI78, LTL1, LTP, LTP12, LTP3,
LTP6, LTPG2, LUG, LUH, LUL3, LUL4, LUP1, LUP2, LUP5, LURP1, LYK3, LYK4, LYM2, LZF1, M17, MAB1, MAC3A, MAC3B, MAC5C, MAD2, MAF1, MAF3, MAF4, MAF5, MAG1,
MAK10, MAKR1, MAKR2, MAKR3, MAKR5, MAKR6, MAM1, MAML-4, MAN1, MAN5, MAN7, MAP2A, MAP2B, MAP65-1, MAP65-4, MAP65-5, MAP65-7, MAP65-9, MAP70-1, MAP70-2, MAP70-5, MAPKKK15, MAPKKK16, MAPKKK17, MAPKKK20,
MAPKKK5, MAPKKK6, MAPKKK7, MAPKKK9, MAPR2, MAPR3, MAPR4, MAX2, MBD13, MBD3, MBD7, MBD9, MBF1A, MBF1C, MBP1, MBP2, MBR1, MBR2, MC4, MC6, MC8, MC9, MCA1, MCM2, MCM5,
MCM6, MCT1, MDAR1, MDAR4, MDAR6, MDH, MEB2, MEE11, MEE13, MEE14, MEE15, MEE21, MEE22, MEE23, MEE27, MEE29, MEE3, MEE44, MEE47, MEE55, MEE56, MEE59, MEE62, MEE66, MEE8,
MEE9, MEF20, MEF21, MEF29, MEKK1, MEKK3, MEMB11, MENG, MES1, MES10, MES11, MES12, MES14, MES15, MES16, MES17, MES19, MES3, MES5, MES7, MFDX1, MFDX2, MFP1, MGH3, MGL,
MGP, MGT10, MGT5, MGT7, MGT9, MIA40, MIF1, MIF2, MIF3, MIOX1, MIOX5, MIPS3, MIR156a, MIR156c, MIR156e, MIR157a, MIR157b, MIR158b, MIR159b, MIR160a, MIR160b, MIR160c, MIR161, MIR162a, MIR162b,
MIR164b, MIR164c, MIR165a, MIR165b, MIR166a, MIR166b, MIR166c, MIR166d, MIR166e, MIR166f, MIR166g, MIR167a, MIR167c, MIR168a, MIR168b, MIR169a, MIR169b, MIR169d, MIR169e, MIR169f, MIR169i, MIR169l, MIR172a, MIR172b, MIR172c,
MIR172d, MIR173, MIR2111b, MIR319a, MIR319b, MIR319c, MIR390a, MIR393a, MIR393b, MIR394a, MIR394b, MIR395c, MIR395d, MIR395e, MIR396a, MIR396b, MIR397a, MIR399a, MIR399c, MIR402, MIR405a, MIR405b, MIR405d, MIR407, MIR413,
MIR414, MIR416, MIR417, MIR418, MIR426, MIR447c, MIR472, MIR774a, MIR781a, MIR822, MIR823, MIR824, MIR825, MIR830, MIR831, MIR834, MIR839, MIR842, MIR844, MIR849, MIR850, MIR851, MIR852, MIR857, MIR858a,
MIR862, MIR863, MIR865, MIR866, MIRO2, MIZ1, MKK3, MKK4, MKK7, MKP1, MKS1, ML1, ML2, ML3, ML5, MLH1, MLO1, MLO10, MLO11, MLO12, MLO13, MLO14, MLO2, MLO4, MLO6,
MLO7, MLO8, MLO9, MLP165, MLP168, MLP28, MLP31, MLP328, MLP329, mMDH1, mMDH2, MMT, MMZ2, MMZ3, MNS1, MNS2, MOB1-like, MOD1, MOL1, MOR1, MORF9, MOS11, MP, MPB2C, MPC,
MPK1, MPK10, MPK12, MPK14, MPK15, MPK16, MPK18, MPK20, MPK6, MPK7, MPL1, MRB1, MRD1, MRH2, MRL1, MRL7, MRLK, MRN1, MRPL11, MS1, MS2, MS5, MSBP1, mSFC1, MSH3,
MSH5, MSH6, MSL10, MSL5, MSL6, MSL9, MSP2, MSR1, MSR2, MSRA5, MSRB1, MSRB2, MSRB6, MSRB7, MSRB8, MSRB9, MSS1, MSS3, MST1, MT2A, MT2B, MTA, MTACP-1, mtACP2, MTHFR1,
MTHFR2, mtHsc70-1, mtLPD2, MTM2, MTO1, MTO2, MUB1, MUB2, MUB4, MUB6, MUG1, MUG6, MUG8, MUM2, MUR1, MUR4, MUS81, MVD1, MYA1, MYA2, MYB0, MYB100, MYB101, MYB102, MYB104,
MYB105, MYB107, MYB108, MYB109, MYB111, MYB113, MYB115, MYB116, MYB118, MYB119, MYB13, MYB14, MYB15, MYB17, MYB2, MYB20, MYB21, MYB22, MYB23, MYB26, MYB27, MYB28, MYB29, MYB3, MYB30,
MYB305, MYB31, MYB32, MYB33, MYB34, MYB36, MYB37, MYB3R-3, MYB3R-5, MYB3R2, MYB4, MYB40, MYB41, MYB43, MYB46, MYB47, MYB48, MYB49, MYB50, MYB51, MYB52, MYB53, MYB55, MYB56, MYB58,
MYB59, MYB6, MYB60, MYB61, MYB62, MYB64, MYB66, MYB67, MYB68, MYB69, MYB7, MYB70, MYB73, MYB74, MYB77, MYB78, MYB79, MYB80, MYB81, MYB84, MYB85, MYB86, MYB87, MYB9, MYB90,
MYB92, MYB96, MYB97, MYB98, MYB99, MYBC1, MYBL2, MYC2, MYC3, MYC4, MYR1, MYR2, NAC001, NAC004, NAC005, NAC007, NAC010, NAC012, NAC014, NAC020, NAC028, NAC032, NAC036, NAC038, NAC044,
NAC045, NAC046, NAC047, NAC048, NAC049, NAC050, NAC052, NAC057, NAC061, NAC062, NAC066, NAC069, NAC071, NAC073, NAC074, NAC075, NAC076, NAC077, NAC080, NAC083, NAC085, NAC088, NAC090, NAC095, NAC096,
NAC097, NAC099, NAC100, NAC101, NAC103, NAC2, NAC3, NAC6, NADK1, NADK3, NADP-ME1, NADP-ME2, NADP-ME3, NAF1, NAGK, NAGS2, NAI1, NAI2, NAK, NAKR1, NAKR3, NAM, NANA, NAP, NAP12,
NAP1;1, NAP1;3, NAP5, NAP57, NAPRT1, NAS4, NAT7, NAT8, NATA1, NCBP, NCED3, NCED5, NCED6, NCED9, NCLPP7, NCRK, NCS1, NDA2, NDB1, NDB2, NDB4, NdhL, NDL1, NDL2, NDPK2,
NDPK3, NDT1, NEK2, NEK3, NEK4, NEK5, NEK6, Nek7, NERD, NET1A, NET1B, NET1C, NET1D, NET2D, NET3A, NET4B, NF-YA10, NF-YA2, NF-YA3, NF-YA4, NF-YA5, NF-YA6, NF-YA9, NF-YB1, NF-YB10,
NF-YB13, NF-YB3, NF-YB7, NF-YB8, NF-YC11, NF-YC12, NF-YC3, NF-YC5, NF-YC7, NF-YC8, NF-YC9, NFU1, NFU4, NGA1, NGA3, NGA4, NHL2, NHL25, NHL3, NHO1, NHX1, NHX2, NHX3, NHX5, NHX6,
NIA1, NIA2, NIG1, NIK1, NIK2, NIK3, NIMIN-2, NIMIN1, NINJA, NIP1;2, NIP2, NIP2;1, NIP3;1, NIP4;2, NIP5;1, NIT2, NIT3, NKS1, NLA, NLP7, NMT2, NOGC1, NOI, NOL, NOV,
NP1, NP2, NP3, nPAP, NPC3, NPG1, NPGR2, NPH3, NPH4, NPQ6, NPQ7, NPR1, NPR3, NPR4, NPX1, NPY3, NPY5, NRAMP1, NRAMP2, NRAMP3, NRB4, NRP1, NRPA1, NRPA2, NRPB12,
NRPB3, NRPB4, NRPB5, NRPB6A, NRPB8A, NRPB8B, NRPB9A, NRPB9B, NRPC2, NRPD1A, NRPD4, NRPD7, NRPE5, NRPE7, NRS/ER, NRT1.1, NRT1.5, NRT1.7, NRT1.8, NRT1.9, NRT1:2, NRT2.2, NRT2.3, NRT2.4, NRT2.6,
NRT2:1, NSF, NSH3, NSH5, NSP1, NST-K1, NST1, NTF2A, NTF2B, NTL, NTL9, NTMC2T6.1, NTRA, NTT, NTT1, NUB1, NUC, NUDT10, NUDT11, NUDT17, NUDT18, NUDT20, NUDT22, NUDT4, NUDT5,
NUDT8, NUDT9, NUDX15, NUDX25, NUFIP, NUP1, NVL, NYC1, OASC, OBF5, OBP1, OBP2, OBP3, OCT1, OCT2, OCT5, OEP16-1, OEP37, OEP7, OFP1, OFP12, OFP13, OFP14, OFP15, OFP16,
OFP17, OFP18, OFP2, OFP5, OFP6, OFP7, OFP8, OFP9, OLEO1, OLEO2, OLEO3, OMT1, OPS, OPT3, OPT5, OPT9, ORC3, ORC4, ORC5, ORP1C, ORP2A, ORP2B, ORP4A, ORP4C, ORS1,
ORTHL, OS9, OTP43, OTP51, OTP81, OVA1, OVA2, OVA4, OVA6, OWL1, OXP1, OXS2, OXS3, OZF2, OZS1, P1R1, P1R3, p24delta5, P4H13, P4H5, P5CS1, P5CS2, PA2, PA200, PAA1,
PAB1, PAB2, PAB5, PAB8, PAC1, PAD3, PAD4, PAE1, PAE2, PAF2, PAH1, PAL1, PAL3, PAL4, PAN, PANC, PAO1, PAO2, PAO5, PAP1, PAP10, PAP14, PAP15, PAP17, PAP18,
PAP19, PAP2, PAP20, PAP25, PAP26, PAP27, PAP28, PAP3, PAPP2C, PAPS2, PAPS3, PAR2, PARG2, PARP1, PARP2, PARVUS, PAS1, PAS2, PAT1, PATL1, PBB2, PBC2, PBE1, PBL1, PBP1,
pBRP2, PBS1, PBS2, PBS3, PC-MYB1, PC1, PCB2, PCFS4, PCK1, PCL1, PCME, PCN, PCR11, PCR2, PCS1, PD1, PDAT, PDCB1, PDCB3, PDCB4, PDE135, PDE331, PDE338, PDE345, PDF1.2c,
PDF1.3, PDF1.5, PDF1B, PDF2, PDF2.1, PDF2.5, PDIL1-5, PDIL2-3, PDIL5-3, PDK, PDLP1, PDLP3, PDLP6, PDLP7, PDS3, PDV1, PDV2, PDX1.2, PE11, PECT1, PEI1, PELPK2, PEN1, PEN2, PEN3,
PEP, PEPC1, PEPKR1, PER4, PER64, PERK1, PERK10, PERK12, PERK14, PERK15, PERK2, PERK3, PERK5, PERK8, PES1, PES2, PETC, PETE1, PEX11C, PEX12, PEX19-1, PEX22, PEX5, PEX6, PFA-DSP1,
PFA-DSP2, PFD3, PFD6, PFI, PFK3, PFK5, PFK6, PFK7, PFN2, PFT1, PG1, PG2, PGA4, PGDH, PGI1, PGIP1, PGK1, PGL1, PGL34, PGL4, PGL5, PGLP2, PGM, PGM2, PGP1,
PGP10, PGR3, PGRL1B, PGSIP1, PGSIP3, PGSIP7, PHB, PHB3, PHB7, PHF1, PHI-1, PHL1, PHO1, PHO1;H1, PHO2, PHOS34, PHOT1, Phox1, Phox3, Phox4, PHR1, PHS1, PHS2, PHT1;1, PHT1;2,
PHT1;3, PHT1;4, PHT1;5, PHT1;6, PHT3;3, PHT4;2, PHV, PHYA, PHYB, PHYC, PHYE, PHYLLO, PI, PI-4KBETA2, PID, PID2, PIF3, PIF7, PIL1, PIL2, PIN1, PIN3, PIN4, PIN6, PIN8,
PIP, PIP1;4, PIP1B, PIP1C, PIP2;5, PIP2;8, PIP2A, PIP3, PIP5K1, PIP5K2, PIP5K3, PIP5K9, PIPK10, PIR121, PIRL2, PIRL3, PIRL4, PIRL5, PIRL6, PIS1, PIT1, PK1B, PK3, PKP-BETA1, PKp3,
PKR2, PKS1, PKT3, PLA-I{beta]2, PLA-I{gamma}1, PLA2-ALPHA, PLAT3, PLC1, PLC2, PLC5, PLC8, PLC9, PLDDELTA, PLDGAMMA1, PLDP1, PLDP2, PLIM2b, PLL1, PLL2, PLL4, PLP3a, PLP6, PLP8, PLP9, PLR1,
PLS, PLT1, PLT2, PMAT1, PMAT2, PMD2, PME1, PME3, PME31, PME38, PME5, PMEAMT, PMEPCRA, PMEPCRF, PMR5, PMR6, PMT1, PMT5, PMT6, PNG1, PnsB5, Pnsl5, POL, POLD4, POLGAMMA1,
POLGAMMA2, POLH, POP2, POR C, PP2-A1, PP2-A10, PP2-A11, PP2-A12, PP2-A14, PP2-A15, PP2-A2, PP2-A5, PP2-A6, PP2-A7, PP2-B1, PP2-B12, PP2-B14, PP2-B4, PP2-B5, PP2-B6, PP2-B7, PP2A, PP2AA3, PP2C52, PP2C74,
PP2CA, PPa2, PPa3, PPa5, PPC1, PPC2, PPC3, PPC4, PPCK1, PPDK, PPI1, PPI2, pPLAIIIbeta, PPOX, PPR596, PPX2, PQL3, PR-1-LIKE, PR5K, PRA1.B2, PRA1.B6, PRA1.F4, PRA1.G2, PRAF1, PRB1,
PRE1, PRE5, PREP1, PREP2, PRF1, PRIN2, PRK, PRK2A, PRK4, PRK5, PRK6, PRL, PRL1, PRMT1A, PRMT3, PRMT4A, PRMT7, PRN, PROPEP2, PROPEP4, PROPEP5, PROT1, PROT2, PRP1, PRP2,
PRP39-2, PRP4, PRP40A, PRP40B, PRP40C, PRR1, PRR2, PRS, Prx37, PRX52, PRXCA, PRXCB, PRXQ, PRXR1, PS2, PSAD-1, PSAG, PSAO, PSBP-1, PSBW, PSD1, PSD3, PSI-P, PSK1, PSK4,
PSK5, PSK6, PSKR1, PSL4, PSRP2, PSRP4, PSRP6, PSS1, PSY1R, PTAC12, PTAC14, PTAC4, PTB3, PTF1, PTI1-4, PTL, PTM, PTR1, PTR6, PUB12, PUB13, PUB15, PUB17, PUB18, PUB19,
PUB22, PUB23, PUB25, PUB26, PUB29, PUB38, PUB4, PUB43, PUB45, PUB8, PUB9, PUM1, PUM10, PUM11, PUM12, PUM13, PUM15, PUM17, PUM18, PUM19, PUM2, PUM20, PUM3, PUM4, PUM5,
PUM7, PUM8, PUM9, PUP11, PUP19, PUP2, PUP4, PUP5, PUP6, PUR ALPHA-1, PUR2, PUR5, PUT2, PUT4, PUX2, PUX4, PVA12, PWD, PXMT1, PXY, PYE, PYK10, PYL1, PYL10, PYL11,
PYL12, PYL13, PYL4, PYL6, PYR1, PYRB, PYRD, QC, QQT2, QRT2, QRT3, QS, QSOX2, QUL1, QUL2, QWRF2, QWRF4, QWRF6, QWRF8, RAB7A, RAB7B, RAB8, RABA1d, RABA1f, RABA1g,
RABA2c, RABA2D, RABA3, RABA4C, RABA5E, RABB1a, RABG3A, RABG3B, RABG3d, RABG3E, RABH1e, RAC10, RAC2, RAC6, RAD23C, RAD23D, RAD50, RAD51B, RAD51C, RAD9, RALFL12, RALFL13, RALFL19, RALFL22, RALFL24,
RALFL26, RALFL27, RALFL28, RALFL29, RALFL3, RALFL32, RALFL33, RALFL4, RALFL5, RALFL8, RAN1, RAN4, RANBP1, RanBPM, RANGAP2, RAP, RAP2.2, RAP2.4, RAP2.6, Rap2.6L, RAP2.7, RAT5, RAV1, RAX2, RBCS1A,
RBCS1B, RbcX1, RBL, RBL14, RBL2, RBL4, RBL6, RBOH F, RBP1, RBP31, RBP45A, RBP45B, RBP47A, RBP47C, RBP47C', RCA, RCAR1, RCAR3, RCD1, RCE1, RCF3, RCI2A, RCI3, RCK, RD19,
RD20, RD21A, RD22, RDM1, RDR2, RDUF2, RE2, RECA3, REF6, REM22, REV, REV3, REV7, RFC1, RFR1, RGA1, RGD3, RGE1, RGF1, RGF2, RGF3, RGF4, RGF5, RGF7, RGF8,
RGL2, RGLG1, RGLG2, RGLG3, RGP2, RGS1, RGTA2, RGXT1, RGXT3, RH1, RH39, RH8, RHA1A, RHA1B, RHA2A, RHA2B, RHA3A, RHA3B, RHB1A, RHC2A, RHD1, RHD2, RHD3, RHD6, RHF1A,
RHF2A, RHL41, RHM1, RHS13, RHS14, RHS17, RHS19, RHS6, RHS8, RIC10, RIC2, RIC3, RIC4, RIC7, RID3, RIE1, RIF10, RIN1, RIN4, RING, RIP1, RIP2, RIP3, RIP4, RIP5,
RIPK, RK1, RK3, RKD5, RKF1, RKF2, RKL1, RKP, RL2, RL3, RL6, RLK1, RLK4, RLK902, RLP14, RLP18, RLP19, RLP20, RLP24, RLP29, RLP38, RLP44, RLP46, RLP52, RLP56,
RLP6, RLP7, RMA1, RMA2, RMI1, RNEE/G, RNL, RNR2A, RNS1, RNS3, ROC1, ROC2, ROC5, ROC7, ROD1, ROL5, ROP1, ROP9, ROPGAP3, ROPGEF10, ROPGEF13, ROPGEF14, ROPGEF2, ROPGEF3, ROPGEF5,
ROPGEF8, ROPGEF9, ROS4, ROT3, ROXY1, ROXY2, RPB5E, RPF3, RPK1, RPK2, RPL, RPL10B, RPL12-B, RPL15, RPL18, RPL23AB, RPL5B, RPL9, RPN10, RPN1A, RPN8A, RPP8, RPS10B, RPS17, RPS18C,
RPS2, RPS28, RPS6, RPT2, RPT5A, RPT6A, RR12, RR13, RR16, RR18, RR2, RR20, RR21, RR22, RR24, RR3, RR5, RRC1, RRF, RRP41, RRS1, RRTF1, RS31, RS40, RS41,
RSH1, RSH2, RSL1, RSL2, RSL4, RSR4, RST1, RSZ22, RSZ22a, RTE1, RTFL1, RTFL10, RTFL12, RTFL13, RTFL15, RTFL17, RTFL18, RTFL2, RTFL21, RTFL3, RTFL8, RTL1, RTL3, RTNLB3, RTV1,
RUB3, RUL1, RUP1, RUP2, RUS6, RUXF, RVE2, RWA1, RWA3, RXF12, RXF26, SAB, SAC3A, SAC3B, SAC51, SAD1, SADHU1-2, SADHU2-1, SADHU3-1, SADHU3-2, Sadhu4-2, SADHU5-2, SAG101, SAG13, SAG20,
SAG21, SAH7, SAHH2, SAM-2, SAMC1, SAMTL, SAP, SAP130a, SAP18, SAP7, SAPX, SAR1B, SARK, SAT32, SAUR36, SAUR9, SAY1, SBE2.2, SBH1, SBP3, SBT4.12, SBT5.4, SC3, SCAB1, SCC3,
SCI1, SCL1, SCL13, SCL14, SCL3, SCL30, SCL33, SCN1, SCO1, SCO2, SCO3, scpl10, SCPL11, SCPL13, scpl14, scpl17, scpl18, SCPL19, scpl20, scpl22, scpl23, scpl28, scpl31, SCPL32, SCPL34,
scpl39, scpl41, SCPL43, scpl44, SCPL45, scpl46, scpl47, scpl48, SCPL51, SCPL7, SCPL9, SCR, SCRL12, SCRL16, SCRL17, SCRL19, SCRL2, SCRL20, SCRL21, SCRL23, SCRL9, SCRM2, SCY1, SD1-29, SD2-5,
SDD1, SDE3, SDE5, SDF2, SDG16, SDG21, SDG25, SDG29, SDG37, SDG38, SDH4, SDH8, SDN1, SDP6, SDR1, SDR2, SDR4, SDR5, SDT, SEC, SEC1A, SEC3B, SEC8, SECA2, SEH,
SEOa, SEOR1, SEP1, SEP2, SEP3, SEP4, SERAT2;1, SERAT2;2, SERAT3;2, SERK1, SERK2, SERK4, SERK5, SETH3, SETH6, SEU, SEX1, SFC, SFH3, SFP1, SFP2, SFR2, SFR6, SGA2, SGB1,
SGP1, SGP2, SGR4, SGR5, SGR9, SGT1A, SGT1B, SHA, SHB, SHB1, SHH2, SHI, SHM3, SHM4, SHM7, SHN1, SHN2, SHOC1, SHOT1, SHP1, SHP2, SHR, SHS1, SHT, SHV2,
SHV3, SHW1, SHY2, SIAR1, SIB1, SIG2, SIGC, SIM, SINAT2, SIP1, SIP1;2, SIP3, SIR, SK 11, SK1, SK11, SK13, SK15, SK16, SK19, SK20, SK21, SK3, SK32, SK4,
SK41, SK7, SK8, SK9, SKIP2, SKIP5, SKIP6, SKOR, SKS1, sks12, sks17, sks18, sks4, sks5, SKS6, SKU5, SLAH1, SLAH2, SLAH4, SLD1, SLK1, SLK2, SLK3, SLP3, SLY1,
SLY2, SMAP1, SMAP2, SMC2, SMC3, SMC6A, SMG7, SMO1-1, SMO2-2, SMP1, SMT2, SMU1, SMZ, SNAP29, SNAP33, SNC4, SNF4, SNF7.2, SNL2, SNOR77, SnRK1.3, SNRK2.10, SNRK2.2, SNRK2.3, SNRK2.4,
SNRK2.9, SOB3, SOB5, SOFL1, SOG1, SOL1, SON1, SOS1, SOS2, SOS3, SOS4, SOT7, SP1L2, SP1L3, SP1L4, SP1L5, SPA1, SPA4, SPC98, SPCH, SPDS1, SPDS2, SPDS3, SPH1, SPI,
SPIK, SPK1, SPL, SPL10, SPL12, SPL14, SPL15, SPL4, SPL5, SPL7, SPL8, SPL9, SPP1, SPP2, SPPL2, SPPL4, SPPL5, SPS1, SPS1F, SPS2F, SPT, SPX1, SPX2, SPX3, SPX4,
SQE2, SQE3, SQE6, SQP2, SR1, SRD2, SRF1, SRF2, SRF3, SRF4, SRF5, SRF6, SRF7, SRF8, SRG1, SRO2, SRO3, SRP2, SRP3, SRS, SRS3, SRS5, SS1, SS2, SS3,
SS4, SSI2, SSL1, SSL3, SSN2, SSP, SSP5, SSR16, ST2A, ST4A, ST4C, STH, STI, STK, STL2P, STM, STN1, STN7, STOMAGEN, STOP1, STP1, STP12, STP2, STP4, STP6,
STRS1, STRS2, STT3A, STY17, STY2, STY46, STZ, SUA, SUB1, SUC1, SUC2, SUC5, SUE4, SUF4, SULTR1;1, SULTR1;2, SULTR1;3, SULTR2;1, SULTR3;1, SULTR3;4, SULTR3;5, SULTR4;1, SUMO5, SUP, SUR1,
SURF1, SUS1, SUS3, SUS4, SUS6, SUT2, SUT4, SUVH1, SUVH3, SUVH7, SUVH9, SUVR5, SVB, SVL1, SVL4, SVR7, SWC2, SWEET1, SWEET10, SWEET11, SWEET12, SWEET13, SWEET14, SWEET2, SWEET3,
SWEET4, SWEET6, SWEET7, SWEET8, SWEET9, SWEETIE, SWI2, SWN, SYD, SYN2, SYN3, SYN4, SYP112, SYP122, SYP124, SYP131, SYP23, SYP31, SYP42, SYP52, SYP72, SYP81, SYTA, SYTB, SYTD,
SZF1, TADA, TAF12, TAF2, TAF4, TAF4B, TAFII15, TAFII59, TAG1, TAP38, TAR2, TAS1B, TAS1C, TAS3, TAS3b, TAT3, TBL1, TBL11, TBL13, TBL14, TBL19, TBL2, TBL21, TBL22, TBL24,
TBL26, TBL28, TBL32, TBL33, TBL34, TBL35, TBL36, TBL39, TBL41, TBL42, TBL43, TBL45, TBL5, TBL7, TBL8, TBL9, TBP1, TBP2, TCH2, TCH4, TCL1, TCL2, TCP1, TCP12, TCP14,
TCP15, TCP16, TCP2, TCP20, TCP24, TCP3, TCP4, TCP5, TCP8, TCP9, TCX2, TDR1, TED3, TED4, TEJ, TEL1, TEL2, TEM1, TES, TET14, TET3, TET5, TET6, TET7, TET8,
TFIIB, TFL1, TFL2, TGA1, TGA10, TGA3, TGA6, TGA7, TGA9, TGG1, TGG2, TGH, TH7, TH8, THA1, THAS1, THE1, THO1, THO5, THO7, THX, THY-1, THY-2, TIC, Tic20-IV,
TIC21, Tic32-IVa, TIC55-II, Tic62, TIF3B1, TIFY8, TIM, TIM10, TIM17-2, TIM44-2, TIM50, TIM8, TIM9, TIN1, TINY2, TIP1;3, TIP2, TIR1, TK1b, TKPR2, TL29, TLL1, TLP-3, TLP1, TLP10,
TLP11, TLP3, TLP7, TLP9, TMK1, TMKL1, TMM, TMN1, TMN6, TMT1, TMT2, TMT3, tny, TOC120, TOC132, TOC34, TOC64-V, Toc90, TOE2, TOE3, TOM20-3, TOM3, TOP1ALPHA, TOPP4, TOPP5,
TOPP6, TOR, TOR1, TPD1, TPI, TPK1, TPL, TPPB, TPPD, TPPE, TPPF, TPPG, TPPH, TPPI, TPPJ, TPR1, TPR12, TPR16, TPR2, TPR3, TPR5, TPR7, TPR9, TPS02, TPS04,
TPS1, TPS10, TPS11, TPS13, TPS2, TPS5, TPS7, TPS8, TPS9, TPST, TRA2, TRB3, TRE1, TRFL5, TRFL6, TRFL8, TRIP-1, TRM11, TRM12, TRM13, TRM14, TRM15, TRM19, TRM20, TRM21,
TRM22, TRM23, TRM24, TRM25, TRM26, TRM27, TRM28, TRM30, TRM31, TRM4, TRM7, TRM8, TRM9, TRN1, TRN2, TRO, TROL, TRP1, TRX2, TRY, TRZ4, TSA1, TSD2, TSF, TSM1,
TT1, TT10, TT12, TT16, TT5, TT7, TTG2, TTL, TTL1, TTL2, TTL4, TTN8, TUA1, TUB2, TUB9, TUBG1, Tudor2, TXR1, ty2, U1A, U2.6, U3B, U3D, U49.1, UAP56a,
UBC10, UBC11, UBC14, UBC17, UBC2, UBC20, UBC22, UBC23, UBC25, UBC29, UBC3, UBC30, UBC31, UBC35, UBC36, UBC5, UBC6, UBC7, UBC8, UBL5, UBP1, UBP11, UBP14, UBP15, UBP16,
UBP18, UBP19, UBP1A, UBP1B, UBP20, UBP21, UBP22, UBP23, UBP26, UBP27, UBP5, UBP7, UBP8, UBQ1, UBQ10, UBQ12, UBQ14, UBQ3, UBQ4, UCC2, UCC3, UCL1, UCN, UCNL, UCP2,
UCP5, UDG4, UFO, UGD2, UGD3, UGE1, UGE2, UGE3, UGE5, UGLYAH, UGP1, UGP2, UGT71B5, UGT71C1, UGT71C3, UGT72B3, UGT72E1, UGT72E2, UGT73B2, UGT73C1, UGT73D1, UGT74D1, UGT74F1, UGT75B1, UGT76B1,
UGT76C2, UGT76E1, UGT76E2, UGT78D1, UGT78D3, UGT80B1, UGT84B1, UGT85A2, UGT85A5, UGT85A7, UGT87A2, UKL3, ULP1B, ULT2, UMAMIT1, UMAMIT11, UMAMIT12, UMAMIT14, UMAMIT15, UMAMIT16-psi, UMAMIT17, UMAMIT19, UMAMIT20, UMAMIT21, UMAMIT22,
UMAMIT23, UMAMIT25, UMAMIT27, UMAMIT28, UMAMIT29, UMAMIT30, UMAMIT31, UMAMIT32, UMAMIT35, UMAMIT4, UMAMIT41, UMAMIT42, UMAMIT45, UMAMIT8, UND, UNE1, UNE10, UNE12, UNE15, UNE16, UNE2, UNE4, UNE9, UPB1, UPI,
UPL1, UPL4, UPL5, UPS1, UPS2, URED, URH1, USPL1, UTR2, UTR6, UVR3, UVR8, UXS3, VAB3, VAD1, VAG2, VAL3, VAM3, VAMP711, VAMP713, VAMP721, VAMP725, VAMP727, VAP27-1, VAP27-2,
VCL1, VDAC4, VDAC5, VDD, VEL1, VEL2, VEL3, VEP1, VGDH1, VGDH2, VHA-A1, VHA-A2, VHA-A3, VHA-E2, VIIIA, VIK, VIM2, VIN3, VIP1, VIP5, VIT1, VLN1, VLN2, VLN4, VLN5,
VND1, VND7, VOZ1, VPS11, VPS15, VPS2.2, VPS20.2, VPS22, VPS24.2, VPS26B, VPS28-1, VPS34, VPS35C, VPS41, VPS54, VPS60.1, VSR6, VSR7, VTE5, VTI13, WAK1, WAK3, WAK5, WAT1, WAV2,
WAVE2, WAVH1, WAVH2, WCRKC2, WDR55, WES1, WHY3, WIH1, WIN2, WIP1, WIP3, WIP4, WIP5, WLIM2a, WNK1, WNK2, WNK4, WNK7, WNK9, WOL, WOX1, WOX11, WOX12, WOX13, WOX14,
WOX2, WOX4, WOX5, WOX7, WOX8, WPP1, WPP2, WPP3, WR3, WRI1, WRI4, WRKY13, WRKY14, WRKY15, WRKY17, WRKY18, WRKY2, WRKY20, WRKY21, WRKY23, WRKY24, WRKY25, WRKY27, WRKY28, WRKY29,
WRKY3, WRKY30, WRKY32, WRKY35, WRKY36, WRKY39, WRKY4, WRKY40, WRKY41, WRKY42, WRKY47, WRKY48, WRKY49, WRKY53, WRKY54, WRKY55, WRKY59, WRKY61, WRKY62, WRKY64, WRKY65, WRKY66, WRKY67, WRKY69, WRKY7,
WRKY70, WRKY71, WRKY74, WRKY75, WRKY8, WRKY9, WRR4, WSD1, WSIP2, WTF9, WUS, XBAT31, XBAT32, XBAT34, XBCP3, XCP1, XCP2, XCT, XERICO, XGD1, XI-I, XIC, XIF, XIG, XIH,
XIP1, XLG2, XLG3, XND1, XPB1, XPO1A, XPO1B, XRCC2, XRCC4, XRI1, XRN3, XRN4, XTH10, XTH11, XTH14, XTH15, XTH16, XTH18, XTH20, XTH21, XTH24, XTH26, XTH28, XTH29, XTH30,
XTH31, XTH32, XTH33, XTH4, XTH7, XTH8, XTH9, XYL1, XYL4, XYP2, YAB2, YAB3, YAB5, YAK1, YDA, YLS5, YSL1, YSL3, YSL5, YSL8, YUC1, YUC2, YUC3, YUC4, YUC5,
YUC6, YUC7, YUC8, YUC9, ZAC, ZAT, ZAT11, ZAT6, ZCF125, ZCF61, ZDS, ZEU1, ZF14, ZF2, ZF3, ZFN1, ZFN3, ZFP10, ZFP3, ZFP4, ZFP7, ZFP8, ZIF1, ZIFL1, ZIFL2,
ZIGA4, ZIP1, ZIP3, ZIP4, ZIP5, ZIP6, ZIP7, ZIP8, ZML1, ZPR1, ZPR2, ZPR3, ZPR4, ZR3, ZTL, ZW18, ZW2, ZW9
